Phenotype: division axis defective
Species: Caenorhabditis elegans
Database: WormBase phenotype annotations
Description: The cell division axis is not normal.
Identifier: WBPhenotype:0001133
Parent terms: is a cell division variant
Child terms with annotated genes: Aba ABp division axis defective early emb (16)

Genes whose perturbation gives this phenotype (265):
- mes-1: (allele) WBPaper00005375
- mog-7: (RNAi) WBPaper00064339
- zipt-11 (Zinc transporter ZIP11): (RNAi) WBPaper00064339
- mrpl-47: (RNAi) WBPaper00064339
- T23H2.3 (Transcription termination factor 2): (RNAi) WBPaper00064339
- F26H9.5 (putative phosphoserine aminotransferase): (RNAi) WBPaper00064339
- ndub-7: (RNAi) WBPaper00064339
- cogc-3 (Conserved oligomeric Golgi complex subunit 3;Conserved oligomeric Golgi complex subunit 3 C-terminal domain-containing protein): (RNAi) WBPaper00064339
- rpl-4 (Large ribosomal subunit protein uL4): (RNAi) WBPaper00064339
- B0207.6: (RNAi) WBPaper00064339
- lpd-3: (RNAi) WBPaper00064339
- aspm-1: (RNAi) WBPaper00064339
- hlh-2: (RNAi) WBPaper00064339
- chd-7: (RNAi) WBPaper00064339
- acdh-1: (RNAi) WBPaper00064339
- cdc-7: (RNAi) WBPaper00064339
- rpb-10: (RNAi) WBPaper00064339
- Y71F9AM.7: (RNAi) WBPaper00064339
- sur-2: (RNAi) WBPaper00064339
- sec-12: (RNAi) WBPaper00064339
- cox-4: (RNAi) WBPaper00064339
- Y92H12A.2: (RNAi) WBPaper00064339
- rpn-1: (RNAi) WBPaper00031906
- phip-1: (RNAi) WBPaper00064339
- tads-1: (RNAi) WBPaper00064339
- div-1: (allele) WBPaper00005375
- ztf-11: (RNAi) WBPaper00064339
- adsl-1: (RNAi) WBPaper00064339
- ttc-5: (RNAi) WBPaper00064339
- rab-5: (RNAi) WBPaper00064339
- jmjc-1: (RNAi) WBPaper00064339
- hrpk-1: (RNAi) WBPaper00064339
- fbp-1 (Fructose-1,6-bisphosphatase isozyme 2): (RNAi) WBPaper00064339
- afd-1: (RNAi) WBPaper00064339
- hrpf-1: (RNAi) WBPaper00064339
- mat-1: (RNAi) WBPaper00064339
- cye-1: (RNAi) WBPaper00064339
- ned-8: (RNAi) WBPaper00064339
- csnk-1: (RNAi) WBPaper00064339
- ahcy-1: (RNAi) WBPaper00064339
- idha-1: (RNAi) WBPaper00064339
- F46F11.1: (RNAi) WBPaper00064339
- C48B6.2: (RNAi) WBPaper00064339
- smgl-1: (RNAi) WBPaper00064339
- lars-2: (RNAi) WBPaper00064339
- imb-1: (RNAi) WBPaper00064339
- let-49 (Mediator of RNA polymerase II transcription subunit 7): (RNAi) WBPaper00064339
- arx-1: (RNAi) WBPaper00046953
- eif-3.E: (RNAi) WBPaper00064339
- mbk-2: (allele) WBPaper00026975
- ptr-2 (SSD domain-containing protein): (RNAi) WBPaper00064339
- ari-1.2: (RNAi) WBPaper00064339
- F36A2.9: (RNAi) WBPaper00064339
- lsm-6: (RNAi) WBPaper00064339
- plk-2: (RNAi) WBPaper00064339
- eif-2Bbeta: (RNAi) WBPaper00064339
- bckd-1B: (RNAi) WBPaper00064339
- fkb-5: (RNAi) WBPaper00064339
- hpo-11: (RNAi) WBPaper00064339
- plag-15: (RNAi) WBPaper00064339
- B0511.12: (RNAi) WBPaper00064339
- par-6: (RNAi) WBPaper00064339
- rab-10: (RNAi) WBPaper00064339
- T22C1.1 (UBR-type domain-containing protein): (RNAi) WBPaper00064339
- ncbp-2: (RNAi) WBPaper00064339
- ero-1: (RNAi) WBPaper00064339
- crn-1: (RNAi) WBPaper00064339
- pole-1: (RNAi) WBPaper00064339
- mans-1: (RNAi) WBPaper00064339
- rbx-2: (RNAi) WBPaper00064339
- Y92H12A.8: (allele) WBPaper00005375
- ints-4: (RNAi) WBPaper00064339
- mrpl-24: (RNAi) WBPaper00064339
- tgs-1: (RNAi) WBPaper00064339
- him-1: (RNAi) WBPaper00064339
- rab-8: (RNAi) WBPaper00064339
- rbpl-1: (RNAi) WBPaper00064339
- hint-1: (RNAi) WBPaper00064339
- smo-1: (RNAi) WBPaper00064339
- kin-10: (RNAi) WBPaper00064339
- hmp-2 (Armadillo/beta-catenin-like repeat protein;Beta-catenin-like protein hmp-2): (RNAi) WBPaper00064339
- rpb-5: (RNAi) WBPaper00064339
- lpd-6: (RNAi) WBPaper00064339
- wwp-1: (RNAi) WBPaper00064339
- rpl-30: (RNAi) WBPaper00064339
- syf-1: (RNAi) WBPaper00064339
- aho-3: (RNAi) WBPaper00064339
- gsk-3: (allele) WBPaper00026975; (RNAi) WBPaper00064339
- lin-53: (RNAi) WBPaper00064339
- pie-1: (RNAi) WBPaper00044315
- rde-2: (RNAi) WBPaper00064339
- uba-5: (RNAi) WBPaper00064339
- C54G4.7: (RNAi) WBPaper00064339
- dxbp-1 (DNA/RNA-binding protein Kin17 WH-like domain-containing protein): (RNAi) WBPaper00064339
- smn-1: (RNAi) WBPaper00064339
- T25G3.3: (RNAi) WBPaper00064339
- mex-1 (C3H1-type domain-containing protein): (RNAi) WBPaper00044315
- dph-6 (Diphthine--ammonia ligase): (RNAi) WBPaper00064339
- klp-15: (RNAi) WBPaper00064339
- edc-4: (RNAi) WBPaper00064339
- haf-6: (RNAi) WBPaper00064339
- C30F12.2 (ATPase N2B): (RNAi) WBPaper00064339
- rba-1: (RNAi) WBPaper00064339
- sdn-1: (RNAi) WBPaper00045926
- drh-3: (RNAi) WBPaper00064339
- ced-12: (RNAi) WBPaper00064339
- Y6B3B.9: (RNAi) WBPaper00064339
- ptr-21: (RNAi) WBPaper00064339
- ttm-5: (RNAi) WBPaper00064339
- cel-1: (RNAi) WBPaper00064339
- cdk-9: (RNAi) WBPaper00064339
- Y105E8A.2: (RNAi) WBPaper00064339
- lmn-1: (RNAi) WBPaper00064339
- Y71F9B.2: (RNAi) WBPaper00064339
- ran-4: (RNAi) WBPaper00064339
- Y34D9A.7: (RNAi) WBPaper00064339
- snpc-4: (RNAi) WBPaper00064339
- pri-2: (RNAi) WBPaper00064339
- nkb-1 (Sodium/potassium-transporting ATPase subunit beta-1): (RNAi) WBPaper00064339
- Y47D9A.1: (RNAi) WBPaper00064339
- pad-1: (RNAi) WBPaper00064339
- B0041.5: (RNAi) WBPaper00064339
- pamn-1: (RNAi) WBPaper00064339
- fkb-7 (peptidylprolyl isomerase): (RNAi) WBPaper00064339
- rpl-23A.2: (RNAi) WBPaper00064339
- pbs-2: (RNAi) WBPaper00064339
- rab-11.1: (RNAi) WBPaper00064339
- bltp-2: (RNAi) WBPaper00064339
- F31C3.6: (RNAi) WBPaper00064339
- pos-1 (RNA-binding protein pos-1): (RNAi) WBPaper00044315
- ZC434.8: (RNAi) WBPaper00064339
- snrp-40.2: (RNAi) WBPaper00064339
- gld-1: (RNAi) WBPaper00064339
- prp-31: (RNAi) WBPaper00064339
- gld-2: (RNAi) WBPaper00064339
- dpf-3: (RNAi) WBPaper00064339
- rpl-31: (RNAi) WBPaper00064339
- src-1: (allele) WBPaper00005375; (RNAi) WBPaper00045926
- Y106G6H.14: (RNAi) WBPaper00064339
- dhs-4: (RNAi) WBPaper00064339
- elpc-1: (RNAi) WBPaper00064339
- dcp-66: (RNAi) WBPaper00064339
- usp-5: (RNAi) WBPaper00064339
- mrpl-15: (RNAi) WBPaper00064339
- let-504: (RNAi) WBPaper00064339
- npp-2: (RNAi) WBPaper00064339
- mus-101: (RNAi) WBPaper00064339
- vps-25: (RNAi) WBPaper00064339
- Y110A7A.24: (RNAi) WBPaper00064339
- blos-9: (RNAi) WBPaper00064339
- did-2: (RNAi) WBPaper00064339
- skr-2: (RNAi) WBPaper00064339
- ubql-1: (RNAi) WBPaper00064339
- rpt-1: (RNAi) WBPaper00031906
- klp-16: (RNAi) WBPaper00064339
- prp-4: (RNAi) WBPaper00064339
- pfd-6: (RNAi) WBPaper00064339
- pop-1 (Protein pop-1): (RNAi) WBPaper00064339
- snx-3: (RNAi) WBPaper00064339
- pab-1: (RNAi) WBPaper00064339
- gst-43 (maleylacetoacetate isomerase): (RNAi) WBPaper00064339
- tlf-1 (TATA box-binding protein-like 1): (RNAi) WBPaper00064339
- let-526: (RNAi) WBPaper00046953; (RNAi) WBPaper00064339
- mex-3: (RNAi) WBPaper00064339
- pas-1 (Proteasome subunit alpha type-6): (RNAi) WBPaper00031906
- C06A5.3: (RNAi) WBPaper00064339
- dsh-2: (RNAi) WBPaper00045926
- nrd-1: (RNAi) WBPaper00064339
- goa-1: (RNAi) WBPaper00064339
- cey-2: (RNAi) WBPaper00064339
- maco-1 (Macoilin): (RNAi) WBPaper00064339
- cdk-1: (allele) WBPaper00026975
- tat-5: (RNAi) WBPaper00064339
- eif-3.H: (RNAi) WBPaper00064339
- taf-4: (RNAi) WBPaper00064339
- tmed-3: (RNAi) WBPaper00064339
- dnj-21: (RNAi) WBPaper00064339
- dod-18 (Nucleotide PPase): (RNAi) WBPaper00064339
- swsn-9: (RNAi) WBPaper00064339
- F02E9.7: (RNAi) WBPaper00064339
- mig-5: (RNAi) WBPaper00045926
- rbm-12: (RNAi) WBPaper00064339
- mrpl-13: (RNAi) WBPaper00064339
- prp-17: (RNAi) WBPaper00064339
- ksr-2: (RNAi) WBPaper00064339
- chaf-2: (RNAi) WBPaper00064339
- taf-1: (RNAi) WBPaper00064339
- spg-20: (RNAi) WBPaper00064339
- lin-35: (RNAi) WBPaper00064339
- ubc-12: (RNAi) WBPaper00064339
- eif-3.C: (RNAi) WBPaper00064339
- guk-1: (RNAi) WBPaper00064339
- mag-1: (RNAi) WBPaper00064339
- rplp-0: (RNAi) WBPaper00064339
- ubr-1: (RNAi) WBPaper00064339
- sur-6: (RNAi) WBPaper00064339
- nhx-8: (RNAi) WBPaper00064339
- hrpr-1: (RNAi) WBPaper00064339
- cdc-5L: (RNAi) WBPaper00064339
- dut-1: (RNAi) WBPaper00064339
- rpoa-2 (DNA-directed RNA polymerase I subunit RPA2 homolog): (RNAi) WBPaper00064339
- sem-2: (RNAi) WBPaper00064339
- prpf-4 (Serine/threonine-protein kinase PRP4 homolog): (RNAi) WBPaper00064339
- rps-17: (RNAi) WBPaper00064339
- fcp-1: (RNAi) WBPaper00064339
- F13G3.6: (RNAi) WBPaper00064339
- F33D11.10: (RNAi) WBPaper00064339
- spt-16: (RNAi) WBPaper00064339
- smg-2: (RNAi) WBPaper00064339
- gpc-2: (RNAi) WBPaper00064339
- sup-17: (RNAi) WBPaper00064339
- gpi-1: (RNAi) WBPaper00064339
- K12C11.1: (RNAi) WBPaper00064339
- ceh-43: (RNAi) WBPaper00046953
- tyms-1: (RNAi) WBPaper00064339
- chp-1: (RNAi) WBPaper00064339
- rpn-2: (RNAi) WBPaper00031906
- cpb-3: (RNAi) WBPaper00064339
- drsh-1: (RNAi) WBPaper00064339
- mrpl-17: (RNAi) WBPaper00064339
- hcp-6: (RNAi) WBPaper00064339
- ced-1: (RNAi) WBPaper00064339
- fdps-1 (Farnesyl pyrophosphate synthase): (RNAi) WBPaper00064339
- uba-2: (RNAi) WBPaper00064339
- pabp-2: (RNAi) WBPaper00064339
- azin-1 (AntiZyme INhibitor;Antizyme inhibitor 1;BRCA1): (RNAi) WBPaper00064339
- dhod-1: (RNAi) WBPaper00064339
- teg-4: (RNAi) WBPaper00064339
- atm-1: (RNAi) WBPaper00064339
- K10C3.4: (RNAi) WBPaper00064339
- skr-1: (RNAi) WBPaper00064339
- rps-6: (RNAi) WBPaper00064339
- cerk-1: (RNAi) WBPaper00064339
- sir-2.4: (RNAi) WBPaper00064339
- F33H2.3: (RNAi) WBPaper00064339
- npp-12: (RNAi) WBPaper00064339
- gon-2 (LSDAT_euk domain-containing protein;Transient receptor potential channel): (RNAi) WBPaper00064339
- cdc-25.1: (RNAi) WBPaper00064339
- pbrm-1: (RNAi) WBPaper00064339
- nduf-6: (RNAi) WBPaper00064339
- cir-1: (RNAi) WBPaper00064339
- tppp-1: (RNAi) WBPaper00064339
- mfap-1: (RNAi) WBPaper00064339
- slc-30A5: (RNAi) WBPaper00064339
- vps-4: (RNAi) WBPaper00064339
- mlst-8: (RNAi) WBPaper00064339
- Y92H12A.t1: (allele) WBPaper00005375
- wve-1: (RNAi) WBPaper00064339
- asd-2: (RNAi) WBPaper00064339
- ears-1: (RNAi) WBPaper00064339
- lid-1: (RNAi) WBPaper00064339
- psf-2: (RNAi) WBPaper00064339
- dyb-1: (RNAi) WBPaper00064339
- spcs-1: (RNAi) WBPaper00064339
- let-355: (RNAi) WBPaper00064339
- cdt-1: (RNAi) WBPaper00064339
- B0041.8: (RNAi) WBPaper00064339
- rpb-7: (RNAi) WBPaper00064339
- grh-1: (RNAi) WBPaper00064339
- fkb-8: (RNAi) WBPaper00064339
- cdk-8: (RNAi) WBPaper00064339
- kal-1: (RNAi) WBPaper00064339
- ubc-25: (RNAi) WBPaper00064339
- F39H11.1: (RNAi) WBPaper00064339
- ints-1: (RNAi) WBPaper00064339

Further genes annotated to more specific terms (14):
pri-1, dli-1, mei-1, ima-2, gpr-1, let-99, cyb-2.2, mex-6, gpr-2, cyp-31A2, cyb-1, smc-4, rfc-3, cyb-2.1
